Compound: EMBELIN
Species: Homo sapiens
Database: DGIdb

Targets (15):
- ALOX15 (arachidonate 15-lipoxygenase): DTC
- HSD17B10 (hydroxysteroid 17-beta dehydrogenase 10): DTC
- PLK1 (polo like kinase 1): DTC
- MAPT (microtubule associated protein tau): DTC
- GPR84 (G protein-coupled receptor 84): agonist; GuideToPharmacology
- CYP2C9 (cytochrome P450 family 2 subfamily C member 9): DTC
- HPGD (15-hydroxyprostaglandin dehydrogenase): DTC
- ALDH1A1 (aldehyde dehydrogenase 1 family member A1): DTC
- ALOX12 (arachidonate 12-lipoxygenase, 12S type): DTC
- CYP2D6 (cytochrome P450 family 2 subfamily D member 6 (gene/pseudogene)): DTC
- KDM4A (lysine demethylase 4A): DTC
- PIN1 (peptidylprolyl cis/trans isomerase, NIMA-interacting 1): DTC
- KDM4E (lysine demethylase 4E): DTC
- TP53 (tumor protein p53): DTC
- ALOX15B (arachidonate 15-lipoxygenase type B): DTC
